# NOP2

Organism: Homo sapiens
Source: Harmonizome dataset Pathway Commons Protein-Protein Interactions
Set type: interacting protein
Association: protein-protein associations from low-throughput or high-throughput protein-protein interaction data
Measurement: association by data aggregation

NOP2 nucleolar protein.  (NCBI Entrez Gene Database, 4839)

Genes (1199):
GABARAPL2, UBTF, RBBP4, AAMP, RPL11, MYBBP1A, YTHDF2, DGKZ, UPF1, CSE1L, SMARCB1, PTPRJ, NCOA7, GRSF1, NFKB1, ESR1, MARK2, TIMM50, PPP2CB, PACS1, SRPK3, STAU2, RCOR2, CPT1A, PURA,
H4C6, INTS10, ABLIM3, BMI1, RUVBL2, GCFC2, KRT73, MATR3, HP1BP3, EIF3I, SYNCRIP, AHCY, RPS15A, TUBB4B, KRT14, EIF4A1, MARK4, SF3B1, RAN, PDIA4, POP1, GPRC5A, MLEC, RPS18, PIAS1,
NUCLEOLIN, CCDC137, PEBP1, ZMYM1, YWHAE, KRT8, UBR5, CCDC124, IGF2BP2, TNPO1, SERPINH1, DNAJB2, POFUT2, DYNC1I2, PPP1CC, AGO2, RPA1, RPS4X, MRE11, TSR1, ATP6V1G2, EGFR, EIF3B, NQO2, EP300,
LGALS3BP, XRCC5, UBC, DDX17, G3BP2, FBXO22, LTV1, TTBK2, CALU, SNRPD3, HDAC2, STAG1, TBK1, HSPA5, LYZ, KRI1, LSR, RPL35, TPI1, IDS, SACK1H, EEA1, GSK3A, CCNA2, HNRNPU,
KRT6B, NOP10, LIN7A, LIN28A, SMC1A, ABCD3, PDHB, WDR33, ILF2, ALKBH7, H2BC21, SNRPE, EIF3A, NOP58, MSH6, YTHDC1, HSDL2, NFIA, RPS12, H1-3, SON, TUFM, SUMO2, AMPD1, MRPS22,
UTP18, RSL1D1, YLPM1, GPI, AGPS, DDX18, SDHB, SSB, RPS7, TCOF1, MARK1, SPR, RPS19, PRMT1, PDPK1, EZH2, ZNF326, NFIL3, AP2B1, PSMD13, U2SURP, RPL23A, EEF1A1, DEK, BAG4,
CDK3, CAT, IRGQ, KRT80, CHAMP1, GPC6, GCN1, KRT6A, MKI67, PRKDC, ZC3HAV1, NUP50, HNRNPA1L2, WDR77, PDIA6, BCLAF1, YAE1, RPS13, SET, CHMP2A, STIP1, KPNA2, DNTTIP2, RPS11, NDUFA10,
RCN1, UNC45A, NEK9, KRT16, KRR1, LUC7L2, DAP3, PAXIP1, OBI1, TUBA1C, ZC3H11A, KTN1, PSMD12, PSMC4, KRT71, POLR2B, PRKAG2, EIF5B, H3C2, PES1, KEAP1, RAB11FIP5, DSG1, U2AF1, IARS1,
EIF4G1, DDX47, MTHFD1, UTP3, RFC4, MYL6, ATG2B, CLTCL1, RPS16, HADHB, GEMIN5, PUM3, SMARCC1, ELAVL1, MYO1C, EIF3E, PPP3CB, GUCY2F, TTC27, RPS6KA3, LUC7L, ST6GAL2, GTPBP1, RRP1, CEBPZ,
RRP12, PRPF19, CCDC86, ARHGEF6, RGS7, RPN1, H2BC5, HRNR, ACTN4, NOM1, AKAP8, RPL17, NAP1L4, ALDH3A2, IMPDH2, HDAC5, RBM28, TBL2, COL8A1, PKP3, RPS27, IGF2BP3, RPTN, NOC3L, SNRPD1,
HSP90AB1, TUBB1, SRPK1, MCCC2, CAVIN1, RPS6KA4, PRH2, RPL10L, EIF3H, PRKAB1, PCGF6, RTCB, PSMA2, RARS1, HUWE1, ACACA, HNRNPA0, PABPC4, PRDX3, INTS1, MYH9, RPS10, HNRNPDL, NBR1, H1-0,
MRPS7, INTS15, PRDX2, ZC3HAV1L, CALCOCO2, ANXA2, MCM6, HDAC11, RUVBL1, ANKFY1, ENO1, RPS8, DBN1, DLAT, PRKCZ, ACAT1, EPPK1, NPM1, BCKDHA, ALMS1, TAF15, TUBA4A, H2BC7, SRSF8, TPX2,
PRKCI, HSPA8, POLR2E, NUP210, HNRNPUL2, DCD, RPL34, XAB2, SPAG9, ARG1, PLOD1, TNIK, KDM1A, CPSF6, RAD50, HPRT1, COPE, SUMO3, LAMB2, STAU1, WDR74, HNRNPA2B1, CKB, HACD3, GRWD1,
RBMXL2, SUGT1, DOK1, CHLSN, PPP2R5A, GEMIN4, RPL32, MRPS35, SF3B5, FAM120A, HSPH1, CLPX, HSD17B4, RPL12, LYAR, MCM2, DSG4, EMD, UBA52, EEF1G, HEBP1, SUPT16H, CCT4, CTNNA1, RING1,
FLCN, XPO1, ITGB4, COXFA4, DYNLL1, YTHDC2, PSMA6, ZNF346, SMARCC2, SYNE2, C18orf32, LARP7, LYN, PCMT1, ENO2, NIPSNAP2, PFN1, PDCD11, VCP, KIF2A, MAGOH, MCM4, KPNA6, CTTN, CDC5L,
RBM39, UNC80, EZR, EP400, P4HB, TNRC6B, RPS5, ZMYM2, EIF2AK2, PKM, PCGF1, SNRNP27, ERLIN2, LGMN, EIF4G3, HSPA6, GSK3B, TMED10, CILK1, SETD2, PRKAA1, CBR3, TRA2A, TEFM, COPS5,
KRT78, GFAP, RANBP2, SIK2, IQGAP1, PRPF4, S100A8, H2BC3, TUBB2A, STBD1, EBNA1BP2, SMARCA4, YWHAG, HSD17B10, KRT19, TGM1, STK10, UTP14A, EIF4A3, RPS3A, JCAD, SCYL2, UTP4, TRUB2, COPB2,
SNU13, ABCF1, UBA5, USP39, DLST, KRT77, PDXK, GLA, NSMAF, EXOSC5, ATP2A3, PRKCA, APOB, BAG2, MRPS34, CAPZB, PPP2R1B, MRPS9, TXN, ZC3H4, TIAL1, COA6, DNAAF4, MARS1, RPL28,
RPLP1, SLK, TRAP1, RBBP6, MIOS, AHNAK, HJURP, ACTC1, CUL1, U2AF2, PCBD1, DDB1, NCSTN, TOP2A, UBR1, IGF2BP1, TUT4, THOC2, PPP6R1, NUP88, AIMP2, KRT31, SEC24C, BRI3BP, DICER1,
SRSF4, RSRC2, PPP2CA, EXOSC10, UTP6, RPL27A, LUZP2, DYNC1LI1, EXOSC6, SGO2, SNRNP200, PABPN1, ACTBL2, CCT3, PRKCD, DDX1, STRBP, RPL27, MYCBP2, RPL18, EXOSC4, PGAM5, C1orf35, ACTN1, THOC6,
KRT17, DPF2, EIF6, RPSA, MAP3K11, PCGF2, MAPK14, HSP90AA1, RPS29, TRIP12, HNRNPAB, RPL7L1, LARP1, SF3B2, EXOSC1, SHOC2, KRT15, XRN2, FBL, DDX24, SRSF11, DIMT1, CSTB, CTCF, FTO,
IQSEC1, LMNB1, CANX, GFPT1, MYO1B, ANXA1, MELK, TMED9, CTPS1, PYGL, PSMD11, PELP1, OGA, LMNB2, RPL30, DDR1, MIDEAS, TSR2, EIF2S3, PIM1, TUBB3, MRPL18, IKZF1, TF, LAD1,
MARVELD2, TARDBP, IK, TRA2B, RBM4B, DDX39B, BUD13, DNAJA2, TEX10, YBEY, H1-1, TRIM28, RRBP1, YBX1, WBP2, ARSB, RCBTB1, TCP1, HNRNPC, TTC7A, ADD3, SSR1, NSUN2, CAMKK2, SRSF6,
CSNK2B, NOP56, SQSTM1, CTNND1, SSRP1, EIF3C, RPL22, KRT82, KRT13, RPL4, RRP1B, INTS14, EXOSC9, DNAJA1, KRT5, GNL3, THRAP3, HNRNPA1, HSP90AA2P, BCL2L2-PABPN1, MCM7, ARFGEF2, LUC7L3, UBB, FLNA,
ATG3, EIF3F, CAD, PRDX1, CCT2, KRT33B, RPS24, MVP, RACK1, RPS14, GLYR1, WDR36, HSPA4L, SRSF3, MCRS1, RB1, TJP2, HNRNPL, PSPC1, CAMK2G, SLC25A6, PKN2, KLB, RPS6KA1, NAP1L1,
RCC1, KRT4, RO60, BMS1, RPL13A, ECPAS, TARBP2, ETV5, PPA1, PML, MOV10, HSPB1, RPL18A, GOLGA2, HTATSF1, EXOSC2, PRP4K, KRT9, HDGF, PSMA7, WDR62, GSTP1, PPL, AAK1, TMED2,
GTF3C2, STT3B, PPP1R12A, ZC3H18, CBX8, PSMD1, PRDX4, NKRF, RPF2, ALG3, ACOX1, PRPF38B, SMN2, HMGN5, YWHAZ, COPA, CNN3, INTS13, HSPD1, LARP4, DDX51, PHC2, ILF3, PRKACA, HADHA,
HSPA4, ZFR, RPL3, PAICS, NIP7, PHIP, SRSF5, RPS2, ESCO2, PKP1, HEATR1, STK33, DGAT2L7P, MDN1, CAPRIN1, PTCD3, TP53BP1, RUNX1, TPR, CTSA, CALR, ACTR2, ATP1A2, CUL3, IKBKE,
ACOT8, KRT10, RCC2, MAIP1, FASN, BDH1, TFG, TSLIG3A, MYO6, PSMC5, MTDH, CLPB, SGPL1, RBM12B-AS1, VSIG8, PRKCSH, YBX2, ACTL6A, NOP53, IPO7, FNIP1, RPL6, EEF2, PCGF5, LARS1,
CLASRP, RPL14, PSIP1, PUF60, SIRT7, H2AC4, FMR1, ATP5F1A, DHX9, EPRS1, EXOSC3, LSM2, CDSN, PIGK, ADAR, SNRPB, DDX21, RPL10, SYK, RPS26, EEF1B2, AGL, RALY, PRKAA2, SPTBN1,
SEC24A, PSME3, NOLC1, GNL2, AIFM1, GNB1, EWSR1, SUMO1, SF3B3, SRP14, ANK2, RPL15, RPS28, RRP15, DHX36, ACTA2, ZNF638, RPS9, DTX3L, S100A9, AP2A1, AURKB, SMC2, PLOD3, DDX3X,
RNMT, DNAJB11, ATP2A2, RPL10A, PAIP2, RPL36A, GARS1, LRRC59, WDR43, RPLP0, STRAP, UBD, KYAT3, RPLP2, CCNT1, FARSA, FUS, PSMC1, RBM22, PAXBP1, LRRC15, NUDT16L1, SIK3, DIDO1, SRSF7,
NUMA1, RFC1, RRS1, DROSHA, MYH14, KCNH2, KBTBD6, PKN1, RCN2, H2BC12, MRPL12, POLR1C, DHX30, GYS1, PSMD4, KARS1, PRPH, LGR4, GNB4, EPB41L5, ATAD3A, NAT10, DYNC1H1, PRPF8, RBM8A,
CKAP4, HNRNPR, HYOU1, YWHAQ, H2AZ2, SNRNP40, TGM3, GTF2I, RAB3GAP2, AIMP1, RPL23, PTCD1, AZGP1, NUP153, RPL7A, DKC1, HLF, KRT35, PSMB1, PSMD3, DOK7, KPNB1, TNK2, DDX50, DSC1,
KRT75, SEC16A, NRF1, TRIM45, SERPINB12, GANAB, GTPBP4, DARS1, PHB2, ATAD2, PPP6R3, RANBP6, GAR1, MRPL43, PRDX6, CBS, POLRMT, RBMX, NIPSNAP1, MRPL16, KRT1, PPP2R1A, IPO5, HNRNPA3, DYNC1LI2,
H2BC13, MET, MAP1B, AHSA1, CLTC, NUP98, BAZ1B, DNAJB6, SF3B4, LLGL1, LACTB, MAPK8, EIF5A, RPL21, ZCCHC3, PPP2R2B, DNAJC10, SNW1, STK3, RPL19, LLPH, CSTA, POLR1A, H1-2, RPS20,
PWP2, RANGAP1, TBKBP1, UBAP2L, AGO1, RPS6, HSPE1, COPB1, PPP2R5E, KRT2, DNAJA3, H2BC1, FLG2, SDHA, EIF3L, FARSB, TMC1, RFC5, ADNP, SRSF1, KRT85, KRT7, LARP4B, PFN2, WRNIP1,
PRKAG1, RPL26L1, KHSRP, JUP, RPS17, RPL8, NCBP1, MRTO4, PLRG1, HSPA7, DYRK1B, RPS3, DDX46, SNRPF, NUAK1, HDAC6, PDCD6, CAMK2D, HSPA1L, TTN, SUB1, PSMB4, MRPL47, CPSF1, GSN,
TRIM21, PCGF3, PTBP1, POLDIP3, TFRC, FAU, H1-10, SURF4, DDX54, EFTUD2, EIF3G, RNF2, EEF1A2, SNRPB2, SMC3, SEC24B, HLA-B, GOLGB1, RPL13, LMNA, HNRNPF, SLC25A3, NACA, SERBP1, SNRPA,
ALB, TBC1D2B, RPL7, ATG7, ARHGEF7, ZNF717, PTK2B, BRIX1, TOP1, DDX28, SNRPD2, YARS2, TUBA1B, CARM1, RBM34, ATP9A, ALYREF, HMGB1, HNRNPCL1, FLII, GNB2, SNTB2, TTF2, TBC1D15, DDX27,
EIF2S1, SF3A1, ASAH1, EDC4, PFKP, MCM3, HNRNPD, LIMA1, CCT7, GM2A, SNRPC, PSMD2, AURKA, GABARAP, NUDT1, RFC2, QARS, G3BP1, PSMC2, VIM, CAND1, NEDD4, TMPO, RIF1, TOLLIP,
PCBP1, SLC25A5, SLC25A42, C8orf33, PARP1, MTREX, TUBB, ATP5F1B, HSPA1B, RPL37A, KRT24, EEF1D, GMPPA, PPAN, SRPK2, SNRNP70, SUZ12, CAMK1D, CEP250, STK4, CHD4, PSMC6, HDAC9, ACTB, RPS6KA6,
MAP3K1, HDAC1, FLNB, LANCL1, PLEC, ACTR3, RBBP7, SERPINB3, PNN, SSBP1, SRRM2, MPP2, AP2M1, RAE1, GPC4, BCAP31, ZNF510, RPL36, SRP9, SRRM1, HNRNPH1, SNRPA1, DHX15, NUP133, KRT3,
ZNF185, WDR5, DDX5, SRSF2, RBM14, AZI2, NONO, DDOST, PRKAB2, BCAS2, AKAP8L, RPL24, H1-4, SSR4, BOP1, KRT6C, RPL35A, SIPA1L1, SEC23B, PABPC1, GAPDH, NUDT21, KRT76, XRCC6, DNAJC13,
WDFY3, PWP1, RPL31, BMP2K, TIA1, KPNA3, RPS21, MIF, EIF3D, DST, DNAH2, RTRAF, CDK1, RPN2, PHB1, ATG16L1, DDX23, ACIN1, PHF5A, ULK3, CCT6A, PHGDH, YBX3, HAT1, DDX20,
TANK, PSMA4, DSP, HNRNPH2, ATG4B, IFRD1, RPL36AL, CSNK2A1, HSD17B12, NUP85, TOP2B, HSP90B1, C1QBP, KPNA4, DHX57, CHTOP, MTPN, PDIA3, GTF3C3, HNRNPH3, KPNA1, KRT18, HNRNPUL1, KCTD17, LIG3,
GAK, ANP32A, HHIP, RPS25, PPIA, SPTAN1, CTNNB1, MRPS26, SMC4, HNRNPM, HSPA9, FTSJ3, PKP2, PRPF3, PSMC3, POLR2A, SDAD1, TNK1, KIF20B, PPP1CA, RPS23, NXF1, MRPL24, NUP93, PRPF6,
SEC23A, DUT, DAZAP1, GEMIN2, HNRNPK, TMEM160, MARK3, RPL5, MLF2, AGRN, SRSF10, NBN, FER, UTRN, SFPQ, DECR1, PRKRA, TFIP11, SNRPG, DDX39A, LZTS2, MDH2, EED, FIP1L1

Link: http://www.ncbi.nlm.nih.gov/gene/4839
